ZNF579 (Homo sapiens): relations recorded in curated interaction databases

ZNF579 interacts with BHLHA15 (IntAct/BioGRID) [PMID 28514442]; BRD1 (BioGRID) [PMID 31753913]; CDK2AP2 (BioGRID) [PMID 33283408]; CHCHD10 (IntAct/BioGRID) [PMID 28514442, 33961781]; CHCHD2 (BioGRID) [PMID 33961781]; CHTOP (BioGRID) [PMID 33961781]; CLEC3A (IntAct/BioGRID) [PMID 28514442, 33961781]; DDX50 (BioGRID) [PMID 33961781]; DDX54 (BioGRID) [PMID 33961781]; E4F1 (IntAct/BioGRID) [PMID 28514442, 33961781]; ESR1 (IntAct/BioGRID) [PMID 31527615]; GADD45G (IntAct/BioGRID) [PMID 21900206]; GET3 (IntAct/BioGRID) [PMID 28514442, 33961781]; GNLY (BioGRID) [PMID 33961781]; GTF3C2 (IntAct/BioGRID) [PMID 28514442, 33961781]; HECW2 (BioGRID) [PMID 24163370]; IFI16 (BioGRID) [PMID 25693804]; IFT56 (BioGRID) [PMID 26186194]; ILK (IntAct/BioGRID) [PMID 21900206]; KAZALD1 (BioGRID) [PMID 33961781]; KCNB1 (IntAct/BioGRID) [PMID 30021884]; KCTD17 (BioGRID) [PMID 33961781]; KRR1 (BioGRID) [PMID 33961781]; LBR (IntAct/BioGRID) [PMID 28514442, 33961781]; LRP3 (BioGRID) [PMID 33961781].
ZNF579 interacts with LTBP2 (BioGRID) [PMID 33961781]; MAPK6 (IntAct/BioGRID) [PMID 21900206]; MEST (IntAct/BioGRID) [PMID 21900206]; MRPS15 (IntAct/BioGRID) [PMID 28514442, 33961781]; MRPS33 (BioGRID) [PMID 35831314]; NEUROG3 (IntAct/BioGRID) [PMID 28514442, 33961781]; NOM1 (BioGRID) [PMID 33961781]; NOTCH2 (BioGRID) [PMID 33961781]; NR4A1 (IntAct/BioGRID) [PMID 21900206]; ODAPH (IntAct/BioGRID) [PMID 28514442, 33961781]; OSGEP (IntAct/BioGRID) [PMID 21900206]; OSM (IntAct/BioGRID) [PMID 26186194, 28514442]; P4HA3 (IntAct/BioGRID) [PMID 28514442, 33961781]; PRM2 (BioGRID) [PMID 33961781]; PRNP (BioGRID) [PMID 36543142]; RASA1 (IntAct/BioGRID) [PMID 21900206]; RBM23 (IntAct/BioGRID) [PMID 26186194, 28514442, 33961781]; RGS2 (IntAct/BioGRID) [PMID 21900206]; RPL10 (BioGRID) [PMID 33961781]; RPL27 (BioGRID) [PMID 35831314]; RPL37 (BioGRID) [PMID 33961781]; RPS8 (BioGRID) [PMID 33961781]; RSPO1 (IntAct/BioGRID) [PMID 26186194, 28514442]; RSRP1 (BioGRID) [PMID 26186194]; SCRT1 (BioGRID) [PMID 33961781].
ZNF579 interacts with SF3B3 (IntAct/BioGRID) [PMID 21900206]; SHISA3 (BioGRID) [PMID 33961781]; SPARC (IntAct/BioGRID) [PMID 21900206]; TINAG (IntAct/BioGRID) [PMID 28514442, 33961781]; TNFRSF13B (IntAct/BioGRID) [PMID 28514442, 33961781]; TNP2 (BioGRID) [PMID 33961781]; TOP3B (BioGRID) [PMID 35748872]; UBE2O (BioGRID) [PMID 34921745]; WDR77 (BioGRID) [PMID 28977470]; YAE1 (IntAct/BioGRID) [PMID 21900206]; YY1AP1 (IntAct/BioGRID) [PMID 28514442, 33961781]; ZBTB34 (BioGRID) [PMID 33961781]; ZNF385C (BioGRID) [PMID 33961781]; ZNF444 (BioGRID) [PMID 26186194]; ZNF524 (BioGRID) [PMID 33961781]; ZNF707 (IntAct/BioGRID) [PMID 26186194, 28514442, 33961781]; ZNF785 (IntAct/BioGRID) [PMID 28514442, 33961781].